Kinase: TEC (tec protein tyrosine kinase)
Species: Homo sapiens
Database: KEA3, STRING.bind library
Content: physical partners from STRING

Interacting proteins (57):
IGDCC3, BLNK, WAS, CBL, CRK, GRB2, LNX1, SHC4, HSP90AB1, ZAP70, PLK4, KIT, SHC2, VAV3, GRAP2, CD4, FN1, LYN, VAV1, PATJ, PLCG1, IGHV4-38-2, SGK3, SHC3, CBLC,
CBLB, DOK1, IGHV3-11, A1BG-AS1, TRAP1, CASK, INPPL1, GRAP, PIK3R3, GRAPL, GRID2IP, MAGI3, LRIT3, PLCG2, LCP2, DLG5, BTK, PTPRQ, VAV2, MAP2K2, WASL, LRIT1, SOS1, HSP90AA1, PDZD2,
EGFR, BIRC6, CRKL, SHC1, MAP2K1, MAP2K5, ITK
